Organism: Bos taurus
Source: Gene Ontology annotations
Aspect: biological process
Evidence codes: IEA electronic annotation

Genes annotated directly: involved in, IEA (8):
NME1, NME2, NME3, NME4, NME5, NME6, NME7, NME9

GO term: UTP biosynthetic process
The chemical reactions and pathways resulting in the formation of UTP, uridine (5'-)triphosphate.
Identifier: GO:0006228
Synonyms: UTP anabolism; UTP biosynthesis; UTP formation; UTP synthesis
Parent terms: is a nucleoside triphosphate biosynthetic process; is a pyrimidine ribonucleoside triphosphate biosynthetic process; is a pyrimidine ribonucleotide biosynthetic process; is a UTP metabolic process
